PMC6829839-13578 2019 352 MOESM4 ESM.xlsx-Table 4-SRG CASZ1
Homo sapiens, Enrichr library Rummagene transcription factors

Study: PMC6829839
Set type: gene sets mined from supplementary tables of open-access papers
Resource: https://rummagene.com/

Genes (183):
SRR, HPR, ARHGAP4, SIGMAR1, VRK2, PLA2G15, GNAL, CDH13, STAT6, PPARGC1A, GAD1, PRKCD, ADAMTSL3, HTR3B, PJA2, BUB1B-PAK6, DPP4, AVPR2, ANK3, EI24, AKT1, SLC6A4, HBEGF, FURIN, APOM,
SHANK3, PAM, MAPK3, PKNOX2, PAK6, DRD2, DLG2, CACNB2, ERCC4, DOCK4, AMACR, TNXA, RRAS, NOTCH4, NRXN1, CLU, BTG1, PIK3C2A, TAOK2, PLXNA2, ZEB2, DLG1, GRIK4, FMR1, ADD1,
IL1B, CRP, SERPING1, MEF2C, PRKD1, RANGAP1, PPP3CC, SEMA3D, CCL22, PLCB2, DGKZ, GRIN2B, NRG1, SLC1A1, RGS6, MTHFR, TNXB, MSH6, GRIN2A, GCA, FLII, CHRNA5, CD46, GABRB2, IRAK1,
ITIH4, FLNA, NRGN, COMT, SLC12A4, LCAT, NMUR2, CHEK1, TNF, TAP1, RIMS1, TPH1, MECP2, MMP16, TIE1, CD14, CD34, SREBF2, PRODH, CLIC1, TENM3, CYP17A1, MDK, CXCL12, HCFC1,
NISCH, LASP1, KCNV1, HCN1, AGER, RELN, SV2B, EGR1, DRD1, CHRNB4, SLC18A1, CHRNA3, TCF4, MCL1, DLG4, VIPR2, CACNA1C, CNTN4, OPCML, STAR, GRIA1, CTNNA1, PTGIS, FEZ1, DRD4,
STON2, MAPK11, RAD51, HP, MYO1A, EP300, MLC1, CNNM2, BRD1, GRM3, CHRNA7, PTN, RGS4, EPHX2, CMYA5, HTR2A, DOC2A, DTNBP1, IMMP2L, PTGS2, LRP1, EHMT1, RPGRIP1L, L1CAM, IL18,
ATP2A2, APOE, FES, BMP7, GNL3, RTN4R, GRIK3, DISC1, CHRFAM7A, ERBB4, HSPD1, CHRM4, SOX2, FGFR1, AIF1, EGF, PRMT1, DRD3, NPAS3, DAO, NUCB2, SREBF1, LSM1, CTNND1, ASAH1,
BMAL1, CLCN3, PARD3, CNKSR2, SETD1A, IK, PDC, TPR
